# TBX10 (T-box transcription factor 10)

Organism: Homo sapiens
Source: ChEA3 tissue library, retina
Content: genes co-expressed with the factor in samples of this tissue

Co-expressed genes (299):
RP11-540B6.3, AC090774.2, RP11-350D17.3, CCKBR, RP11-344E13.1, RAD1P2, NPS, RP11-379K17.5, RNASEH1P1, RP4-595K12.2, PSIP1, RP11-540B6.2, PCDHB2, RPL18P11, ISOC1, PCDHB16, LL22NC03-24A12.9, AF196972.4, STAT4, IRX6, AC072052.7, AC000041.8, SKP1P3, PIK3R1, ODAD4,
ZNF326, RP11-219I21.1, RP11-724O16.1, PCDHA6, EPS8, TAFA4, RP11-760D2.12, RPL30P4, C7orf33, RP11-8J23.1, RP11-746M1.2, GPR62, RICTOR, CTC-523E23.9, ASH2LP1, PDC, RP11-108N13.1, MAS1LP1, SPATA46, AP003385.2, PIERCE2, GNGT2, RP11-20I20.1, CH17-140K24.5, RGPD2,
RP4-801G22.2, B3GAT2, TP53INP2, NLK, RP11-160C18.2, AL109927.1, RP11-445P17.5, AC005033.6, DCUN1D3, ZDBF2, RP3-417G15.1, RCBTB1, CH17-260O16.1, TPT1P8, RP11-163G10.2, RP11-561C5.1, TRAPPC13P1, RP11-420H19.3, LLNLF-173C4.1, AC005017.2, BRMS1L, ARHGAP42, VDAC3P1, CPT1B, IQCF4P,
GS1-304P7.1, AC004159.1, ARL5C, NIFKP8, ZNF721, CNN2P3, CDADC1, RPL12P40, HERC2P10, CDKN2AIP, CTD-2526A2.5, CNGA3, PCDHA12, CDHR1, RP11-421B23.2, SMC3, TCAF1, GSE1, GS1-304P7.2, RPGR, AGGF1P3, ZNF702P, PPP1R3E, NRIP1, IFT57,
PDE1C, MT-ND2, RYBP, LAG3, ZNF30, AC005777.3, KLF2P1, FOXG1, POU3F4, KCNH6, PPP2R5E, LMAN1L, CLCN3, WASF3, TMSB4XP6, PPP1R21, PAPOLA, RGPD1, TKTL1, EGFLAM, AIM2, ZNF488, PSPC1P1, TRIM64EP, CBFA2T3,
RP11-697E2.6, CTC-523E23.10, DRC1, AC115617.2, UBE2J1, GDPD1, RHOT1, COX8C, TFAMP1, LHX4, ZNF404, PRICKLE2, OTC, ARB2A, MREG, ELAPOR2, RP11-30K9.7, TAF7, H3-3B, RASGRF2, EOGT, CERKL, DMRT3, LEMD1, DNAJC25,
RFPL3S, HMGN1P13, CELF6, TLK1, RP11-325K19.6, VEZF1, GNAI3, IGDCC4, DPY19L1, RP4-743O11.1, TMEM132B, DBIP1, RP1-232L24.1, DDHD2, PKIB, MIS12, TMPOP2, JMY, RP11-1305N21.3, OR4G3P, PCDHGB6, SPEM2, CCDC181, ELOCP20, PIP5K1A,
ZRSR2, AC006449.1, AC006449.2, FGF17, SOX21, BMS1P13, SYCP2L, UVRAG, RP3-422G23.4, GREM2, ZNF354A, RP11-206L10.2, RP11-1082I11.2, SCG3, HIGD1AP9, CYCSP45, PRKAB2, EAF2, TAPT1, COG3, CHRNB4, RP11-111G20.3, VXN, RNF183, HIGD1AP5,
PROK1, CHRNA5, EEF2K, TUBA3GP, UNC5CL, INS, PGRMC2, IKZF5, BRD2, HNRNPC, CADM1, AC079767.3, RP11-848G14.2, CYP26B1, ANKRD33B, LMAN1, TLK2, TATDN3, ZNF816-ZNF321P, CFAP144, RALGPS2, HMGB3P13, CTC-338M12.13, RP11-496H1.1, TRIM44,
RPS26P55, RNF11, CCDC82, PRKAR2B, AC024937.4, RP11-77P16.3, RD3, RP11-467I20.5, AC093850.1, CETN3, DQX1, HMGN1, AC006994.3, MAOA, OR7E22P, TRIP4, CAPN7, TRAK2, PRODH2, RIOK3, RP11-15J10.1, UBA3, ARL2-SNX15, CDCA3, AGGF1P10,
CTC-559E9.13, ARID3B, GTF2H2B, PDE6H, NR1D2, RP13-585F24.1, BTBD8, CUTC, GFY, STRADB, VHLL, RP11-168A11.4, EIF1, RP11-655M14.14, MRLN, ARL6, CH17-258A22.4, AC079922.2, ZHX1, SMN1, RP11-419N10.5, LA16C-17H1.3, UBE2V2, PAQR6, HOXC4,
RP11-83M16.4, LIG4, UBE2L4, ZMYM5, MMD2, MYO3B, ABITRAM, SUZ12, C1orf226, RNF212, ZNF491, CABLES1, ARHGEF25, TEX14, ZNF816, SKA2, SVBP, MPP4, ZNF461, CNOT7, MARK3, ZNF204P, RPL7P20, RP11-215D10.1
